Organism: Rattus norvegicus
Source: Gene Ontology annotations
Aspect: biological process
Evidence codes: IEA electronic annotation

Genes annotated directly (2):
- Slc25a47 (solute carrier family 25, member 47): involved in, IEA
- Slc25a17 (solute carrier family 25 member 17): involved in, IEA

Further genes annotated to more specific terms (3):
- Slc25a51 (solute carrier family 25, member 51)
- Slc25a51l1 (solute carrier family 25, member 51 like 1)
- Slc25a52 (solute carrier family 25, member 52)

GO term: NAD transmembrane transport
The process in which a nicotinamide adenine dinucleotide is transported across a membrane; transport may be of either the oxidized form, NAD, or the reduced form, NADH.
Identifier: GO:0035352
Synonyms: NAD membrane transport
Parent terms: is a NAD transport; is a purine-containing compound transmembrane transport; is a nucleotide transmembrane transport
Child terms with annotated genes: mitochondrial NAD transmembrane transport (3)
